# p38 Mapk signaling pathway

Organism: Rattus norvegicus
Source: Wikipathways, Enrichment Map gene sets

Genes (28):
- Map3k9 (mitogen-activated protein kinase kinase kinase 9)
- Daxx (death-domain associated protein)
- Mef2d (myocyte enhancer factor 2D)
- Tgfbr1 (transforming growth factor, beta receptor 1)
- Mapk14 (mitogen activated protein kinase 14)
- Map3k5 (mitogen-activated protein kinase kinase kinase 5)
- Traf2 (Tnf receptor-associated factor 2)
- Max (MYC associated transcriptional regulator X)
- Elk1 (ETS transcription factor ELK1)
- Map3k1 (mitogen-activated protein kinase kinase kinase 1)
- Map2k6 (mitogen-activated protein kinase kinase 6)
- Shc1 (SHC adaptor protein 1)
- Hspb1 (heat shock protein family B (small) member 1)
- Atf2 (activating transcription factor 2)
- Ripk1 (receptor interacting serine/threonine kinase 1)
- Mapkapk2 (MAPK activated protein kinase 2)
- Map3k7 (mitogen activated protein kinase kinase kinase 7)
- Tradd (TNFRSF1A-associated via death domain)
- Pla2g4a (phospholipase A2 group 4A)
- Grb2 (growth factor receptor bound protein 2)
- Rps6ka5 (ribosomal protein S6 kinase A5)
- Mknk1 (MAPK interacting serine/threonine kinase 1)
- Tgfb2 (transforming growth factor, beta 2)
- Cdc42 (cell division cycle 42)
- Mapkapk5 (MAPK activated protein kinase 5)
- Hras (HRas proto-oncogene, GTPase)
- Rac1 (Rac family small GTPase 1)
- Map2k4 (mitogen activated protein kinase kinase 4)

Identifier: WP294
